Organism: Mus musculus
Source: Mouse Genome Informatics, Mammalian Phenotype annotations of single-gene genotypes

Genes whose perturbation gives this phenotype (25):
- Atp11a (ATPase, class VI, type 11A): Atp11a<tm1a(KOMP)Wtsi>/Atp11a<tm1a(KOMP)Wtsi>
- Ccn2 (cellular communication network factor 2): Ccn2<tm1Kml>/Ccn2<tm1Kml> PMID:12736220
- Crim1 (cysteine rich transmembrane BMP regulator 1): Crim1<em1(IMPC)Wtsi>/Crim1<em1(IMPC)Wtsi>
- Dlx5 (distal-less homeobox 5): Dlx5<tm1Jlr>/Dlx5<tm1Jlr> PMID:10433912; Dlx5<tm1Levi>/Dlx5<tm1Levi> PMID:10433909
- Edn1 (endothelin 1): Edn1<tm1Utj>/Edn1<tm1Utj> PMID:8152482
- Ednra (endothelin receptor type A): Ednra<tm1Ywa>/Ednra<tm1Ywa> PMID:15306564; Ednra<tm6(Edn1)Hku>/Ednra<+> PMID:19017795; Ednra<tm7(Hand2)Hku>/Ednra<+> PMID:19017795
- Foxc2 (forkhead box C2): Foxc2<tm1Blh>/Foxc2<tm1Blh> PMID:9106663
- Foxi3 (forkhead box I3): Foxi3<tm1.2Akg>/Foxi3<tm1.2Akg> PMID:24650709
- Fuz (fuzzy planar cell polarity protein): Fuz<Gt(OSTGST001398)Lex>/Fuz<Gt(OSTGST001398)Lex> PMID:19767740; Fuz<Gt(OSTGST001398)Lex>/Fuz<Gt(OSTGST001398)Lex> PMID:21935430
- Gas2l2 (growth arrest-specific 2 like 2): Gas2l2<tm1a(KOMP)Wtsi>/Gas2l2<tm1a(KOMP)Wtsi>
- Gata3 (GATA binding protein 3): Gata3<tm1Gsv>/Gata3<tm1Gsv> PMID:34383890
- Gsc (goosecoid homeobox): Gsc<tm1Pgr>/Gsc<tm1Pgr> PMID:7555718; Gsc<tm1Bhr>/Gsc<tm1Bhr> PMID:7555726
- Hapln1 (hyaluronan and proteoglycan link protein 1): Hapln1<tm1Nid>/Hapln1<tm1Nid> PMID:9988279
- Hoxa2 (homeobox A2): Hoxa2<tm1Ipc>/Hoxa2<tm1Ipc> PMID:16221728; Hoxa2<tm1Grid>/Hoxa2<tm1Grid> PMID:7903600
- Impa1 (inositol (myo)-1(or 4)-monophosphatase 1): Impa1<Rgsc01846>/Impa1<Rgsc01846> PMID:24554717
- Mmp14 (matrix metallopeptidase 14 (membrane-inserted)): Mmp14<tm1Hbh>/Mmp14<tm1Hbh> PMID:14610065
- Morc2a (microrchidia 2A): Morc2a<em1(IMPC)Wtsi>/Morc2a<em1(IMPC)Wtsi>
- Otx2 (orthodenticle homeobox 2): Otx2<tm1Sia>/Otx2<+> PMID:7590242
- Pitx1 (paired-like homeodomain transcription factor 1): Pitx1<tm1Jdr>/Pitx1<tm1Jdr> PMID:10101115
- Pkd1 (polycystin 1, transient receptor potential channel interacting): Pkd1<tm1Rsa>/Pkd1<tm1Rsa> PMID:11593033
- Prrx1 (paired related homeobox 1): Prrx1<tm1Tex>/Prrx1<tm1Tex> PMID:7758948
- Ror2 (receptor tyrosine kinase-like orphan receptor 2): Ror2<tm1Ymi>/Ror2<tm1Ymi> PMID:14745966
- Six1 (sine oculis-related homeobox 1): Six1<tm1Mair>/Six1<tm1Mair> PMID:12834866
- Smad2 (SMAD family member 2): Smad2<tm1Cxd>/Smad2<+> PMID:11984875
- Sox9 (SRY (sex determining region Y)-box 9): Sox9<tm1Crm>/Sox9<+> PMID:11371614

Further genes annotated to more specific terms (16):
Bmp7, Col11a1, Dlx6, Dph1, Ece1, Egfr, Fgf9, Flvcr1, Foxc1, Pitx2, Prdm16, Psph, Rspo2, Sh3pxd2a, Tmem107, Zeb1

Phenotype: abnormal Meckel's cartilage morphology
any structural anomaly of this cartilage bar in the mandibular arch that forms a temporary supporting structure in the embryonic mandible; gives rise to middle ear bones and sphenomandibular and anterior malleolar ligaments
Identifier: MP:0005587
Synonyms: abnormal mandibular cartilage morphology; abnormal Meckel cartilage morphology
Parent terms: is a abnormal craniofacial development; is a abnormal cranial cartilage morphology
Child terms with annotated genes: absent Meckel's cartilage (4); fragmented Meckel's cartilage (4); small Meckel's cartilage (14); enlarged Meckel's cartilage (3)
